Organism: Homo sapiens
Source: Harmonizome dataset HuGE Navigator Gene-Phenotype Associations
Set type: phenotype
Association: gene-phenotype associations by automated GWAS curation
Measurement: genetic association by text-mining

Genes (26):
- DUX4 (double homeobox 4)
- PARK7 (Parkinsonism associated deglycase)
- PPP1R1C (protein phosphatase 1 regulatory inhibitor subunit 1C)
- CHRNA2 (cholinergic receptor nicotinic alpha 2 subunit)
- NRXN1 (neurexin 1)
- GSTP1 (glutathione S-transferase pi 1)
- APOB (apolipoprotein B)
- KISS1R (KISS1 receptor)
- NSMF (NMDA receptor synaptonuclear signaling and neuronal migration factor)
- PDE1A (phosphodiesterase 1A)
- TARDBP (TAR DNA binding protein)
- GSTT1 (glutathione S-transferase theta 1)
- CYP2B6 (cytochrome P450 family 2 subfamily B member 6)
- PSEN1 (presenilin 1)
- SOX7 (SRY-box transcription factor 7)
- GATA4 (GATA binding protein 4)
- GJB3 (gap junction protein beta 3)
- GSTM1 (glutathione S-transferase mu 1)
- LDLR (low density lipoprotein receptor)
- TPH1 (tryptophan hydroxylase 1)
- KL (klotho)
- TLR2 (toll like receptor 2)
- FGFR1 (fibroblast growth factor receptor 1)
- GNRH1 (gonadotropin releasing hormone 1)
- DMPK (DM1 protein kinase)
- GNRHR (gonadotropin releasing hormone receptor)

Set: Chromosome Disorders
